Organism: Homo sapiens
Source: ChEA3 tissue library, lung
Content: genes co-expressed with the factor in samples of this tissue

Co-expressed genes (300):
RHPN2, FBXO17, IGF2BP1, RSPO3, ATP8A2P1, KRT81, NQO1, GABRA5, GOLGA8T, ALDH1A1, GABRB3, DNAJC22, KPNA2, CYB5B, AKR1B10, ACLY, NPY4R2, ECT2, DARS2, UBA2, AMIGO2, CNNM1, MID1, PHKA1, TRIM16,
ARHGAP11A, TSR1, NRG1, KIF23, C1QBP, PRAME, URI1, MYO1E, AKR1C3, CEP55, KPNB1, SNX18P7, EFTUD2, RP11-501C14.7, NLN, RP11-5P18.10, ERCC6L, AKR1C4, CCT7, GINS1, TRIM6, HAUS6, FAM81A, PGD, TWNK,
UGDH, GEMIN4, NPY4R, BCO1, SLC10A4, HAVCR1, SHCBP1, TRIM16L, FADS2B, LGR4, SLC35B4, IMMT, RP11-415I12.2, AIFM1, CNTN1, PVALEF, FOXO1B, SRC, GLI1, HSPA9, LDHB, DKK1, BICC1, GSR, KIF11,
TBX18, HACD3, NALF2, POLR1A, LL0XNC01-221F2.2, MRPS35, NKX2-5, MGAT5B, SMYD5, KIF4A, CSGALNACT1, RP11-356M20.1, AKR7A2P1, SCO1, SLC35F3, NEIL3, SPDL1, AHCY, CH17-296N19.1, GEMIN5, MMP24, PRYP3, PRYP1, PFKP, APLP1,
TM4SF18, TICRR, TOP2A, PELP1, CPLX2, GCNT3, FBL, DUX4L20, DUX4L22, DUX4L23, DUX4L24, NOLC1, RP11-294C11.11, KIF3C, TNFRSF1A, CPN1, DNA2, ANKRD30A, DCBLD2, HOXB8, PAQR5, ACBD5, RAB10, CENPV, DDX21,
HEATR1, KRT18, ALX4, MTND2P11, CCT2, PGAM5, RFWD3, SCARB1, RP3-347M6.2, MTIF2, IARS2, SCML2, CCT4, UGT2B26P, CTC-235G5.2, RP11-820K3.4, INTS2, PDLIM5, RP4-614C10.3, MGAT2P2, RP3-492P14.2, OR4A46P, OR52E6, PRSS58, ST13P14,
ADD2, PRDX1, AC007115.3, OR4C9P, SPR, CH507-236L23.4, TLCD4, HMMR, MRPS27, USP17L18, FAM131C, RP4-555N2.4, HSPA4, RP11-775A1.2, CAD, RP11-496I2.5, VN1R70P, NRCAM, NETO2, AC079776.6, RCCD1, FAM90A6P, RP11-603B13.1, RP11-335L23.2, TIMELESS,
SRXN1, RP11-158N24.1, TKT, CTD-2564P9.3, RP11-983G14.2, AATF, SLC25A13, RRS1, CRYAA, EEF1DP8, NEK4P2, BSNDP4, AC063976.1, ACTRT1, MTCYBP29, OR5L2, EXTL2P1, TIMCC, AC006022.4, AC012075.1, RP11-983G14.5, MMP26, KRT87P, RP11-589F4.2, URB2,
GLDC, ATP6V1E2, RAB42P1, AC073135.2, RP11-60C6.3, SETP15, CCNB2P1, RP11-61D1.3, NIPA1, IGHEP1, ABCF2, ARSL, CSHL1, RP13-977E11.1, SAPCD2P4, HSPD1, RP11-810K23.10, PBK, PPP2R2C, TACC1P1, C7orf33, PRC1, RP11-127H13.1, OR4C14P, RP11-382F24.1,
AC062016.3, G6PD, FAF2P1, ZNF146, FKBP4, AP001425.14, SCGB1D1, ZNF285CP, KRTAP4-6, UTP14A, CDC25B, FANCI, OR4A18P, PDZD8, RP11-659P15.2, OR11H6, WDCP, ABTB3, FGF3, OR4A43P, CHRNA5, KCTD15, CKAP5, TRPC7, SGK2,
HNRNPLP1, GOLGA8H, RP11-296C13.1, B4GALNT1, OR6B2, GRIN2D, RP11-314A15.2, RP11-449H3.1, OR11H4, ELAC2, TOMM40, EGLN1, MTND4P34, AP2B1, SEC23IP, KIF18A, KRTAP12-2, TBX20, OR9L1P, SPMIP7, CLN6, ANKRD26P2, OR9A1P, KIF14, MRM1,
ANAPC1, PDCD11, BOD1P1, TBCE, AKR1B1, OR11K2P, TUBA3GP, VCP, RP11-59E19.3, RP11-278L15.3, TPX2, SPPL2C, MRGPRX4, CCDC166, DIS3L, SPAG5, F2RL1, FADS1, RAC1P8, TRIM43CP, RP5-862P8.2, GSK3A, OR2M4, RP11-68L18.2, RP5-996D20.3

Transcription factor: ZNF280A (zinc finger protein 280A)
